Organism: Mus musculus
Source: singleCellBase
Tissue: Muscle

Markers, PMID 32160558 (1):
- Scx (scleraxis scleraxis bHLH transcription factor)

Markers, PMID 32248062 (2):
Scx Tnmd

Cell type: Tenocytes, Muscle
Papers: Single-Cell Analysis of the Muscle Stem Cell Hierarchy Identifies Heterotypic Communication Signals Involved in Skeletal Muscle Regeneration | Temporal Dynamics and Heterogeneity of Cell Populations during Skeletal Muscle Regeneration
